GO term: fungal-type cell wall assembly
Species: Candida albicans SC5314
Database: Gene Ontology annotations
Description: The aggregation, arrangement and bonding together of a set of components to form a fungal-type cell wall.
Identifier: GO:0071940
Parent terms: is a fungal-type cell wall organization; is a cell wall assembly; part of fungal-type cell wall biogenesis
Child terms with annotated genes: ascospore wall assembly (1)
Aspect: biological process
Evidence codes: IMP mutant phenotype

Genes annotated directly (6):
- MDM34 (ERMES complex subunit): acts upstream of or within, IMP PMID:40864261
- HHT21 (Hht21p): acts upstream of or within, IMP PMID:38000336
- MMM1: acts upstream of or within, IMP PMID:40864261
- HHF1 (histone): acts upstream of or within, IMP PMID:38000336
- MDM12: acts upstream of or within, IMP PMID:40864261
- MDM10 (Mdm10p): acts upstream of or within, IMP PMID:40864261

Further genes annotated to more specific terms (1):
- CDA2 (chitin deacetylase)
